Organism: Homo sapiens
Source: Rat Genome Database disease ontology annotations
Evidence codes: EXP inferred from experiment; IAGP association of genotype and phenotype

Genes annotated directly (1):
- ROR2 (ROR family WNT receptor 2): EXP from CTD PMID:12815588; IAGP from ClinVar; IAGP from OMIM; 14 more

Disease: brachydactyly type B1
A brachydactyly characterized by short middle phalanges, rudimentary or absent terminal phalanges and nail aplasia that has material basis in heterozygous mutation in the ROR2 gene on chromosome 9q22.
Identifier: DOID:0110969
Synonyms: BDB; BDB1; brachydactyly, type B
Parent terms: is a brachydactyly; is a genetic disease
